Organism: Mus musculus
Source: MSigDB 2026.2.Mm, Mammalian Phenotype Ontology

Members (146):
Astn1, Rela, Prkaa2, Zdhhc13, Prkn, Hpca, B3gnt2, Cx3cl1, Ucp2, Xrcc2, Caprin1, Washc4, Xrcc5, Kidins220, Mks1, Il34, Apc2, Tmem175, Bbs1, Ogg1, Setx, Lynx1, Atp6v0a1, Hyou1, Mocs2,
Lancl1, Apaf1, Syngap1, Hnrnpab, Grn, Kras, Braf, Ntrk1, Sox11, Arhgap1, Mir425, Eml1, Marveld1, Igf1, Tuba1a, Mir124a-1, Arfgef1, Akt3, Prnp, Rps6ka5, Tal1, Coq9, Pex11b, Six1, Zdhhc17,
Atp7a, Immt, Plp2, Cx3cr1, Rbl2, Zbtb18, Morc2a, Oxr1, Gal, Pianp, Gfra3, Cers1, Mir592, Hpdl, Agtpbp1, Sp9, Cit, Arid1b, Epm2a, Ppil1, Fzd4, Psen1, Npas4, Lbr, Btg1,
Gria2, Kif20b, Cep55, Dusp1, Park7, Gstm1, Pink1, Trp73, Ndfip1, Mboat7, Trp53bp2, Nr4a3, Bdnf, Usp14, Pafah1b1, Vegfa, Nova1, Ntrk2, Xrcc6, Rps7, Slc18a1, Gpx1, Slc18a2, Mcph1, Lig4,
G3bp1, Il10, Rel, Hax1, Rb1, Bcl2l1, Sumf1, Ptgs2, Slc22a3, Ppt2, Slc1a4, Cdk5rap2, Sarm1, Htra2, Prdm12, Mir124a-1hg, Erbb3, Insm1, Chrna7, Pycr2, Dync1h1, Adcyap1, Nos3, Xrcc4, Elavl4,
Mast1, Dnmt1, Drd2, Parl, Gclm, S1pr1, Ret, Tubb4a, Atxn2l, Efhd1, Cast, Naip1, Il6, Kdm2a, Upk1a, Copb2, Cnr1, Polb, Clp1, Tubb2b, Pitx3

Gene list: MP_INCREASED_NEURON_APOPTOSIS
increase in the number of neurons undergoing programmed cell death
Exact source: MP:0003203
